Compound: methylprednisolone
Species: Homo sapiens
Database: Probes & Drugs

Targets (11):
- ABCB11 (ATP binding cassette subfamily B member 11): biochemical pActivity 4.48
- ABCC4 (ATP binding cassette subfamily C member 4 (PEL blood group)): cellular pActivity 4.39
- ANXA1 (annexin A1): agonist
- AR (androgen receptor): biochemical pActivity 4.66
- HIF1A (hypoxia inducible factor 1 subunit alpha): biochemical pActivity 7.3
- NR1I2 (nuclear receptor subfamily 1 group I member 2): cellular pActivity 4.9
- NR3C1 (nuclear receptor subfamily 3 group C member 1): agonist; biochemical pActivity 8.3; cellular pActivity 8.13; drug target
- PDE4D (phosphodiesterase 4D): biochemical pActivity 4.8
- PGR (progesterone receptor): biochemical pActivity 5.89
- PTPN11 (protein tyrosine phosphatase non-receptor type 11): biochemical pActivity 6.5
- TRPC5 (transient receptor potential cation channel subfamily C member 5): activator; biochemical pActivity 4.92
